Organism: Mus musculus
Source: DIANA-TarBase v9

Targets supported by HITS-CLIP (4):
Pclaf, Ramp2, Vps25, Zbtb38

microRNA: mmu-miR-7019-5p
